Organism: Homo sapiens
Source: GenCC gene-disease validity submissions

Genes (1):
- FGFR2 (fibroblast growth factor receptor 2): definitive (autosomal dominant, ClinGen) PMID:8696350 PMID:9545103; strong (autosomal dominant, Genomics England PanelApp); supportive (autosomal dominant, Orphanet) PMID:20301628 PMID:21438135; strong (autosomal dominant, PanelApp Australia) PMID:32879300; 1 more

Disease: Beare-Stevenson cutis gyrata syndrome
Identifier: MONDO:0007412
